microRNA set: Stomach Diseases
Species: Homo sapiens
Database: miEAA, MNDR precursor

microRNAs (141):
hsa-let-7a-1, hsa-let-7a-2, hsa-let-7a-3, hsa-let-7f-1, hsa-let-7f-2, hsa-mir-1-1, hsa-mir-1-2, hsa-mir-101-1, hsa-mir-101-2, hsa-mir-103a-1, hsa-mir-103a-2, hsa-mir-103b-1, hsa-mir-103b-2, hsa-mir-105-1, hsa-mir-105-2, hsa-mir-1184-1, hsa-mir-1233-1, hsa-mir-1233-2, hsa-mir-124-1, hsa-mir-124-2, hsa-mir-124-3, hsa-mir-125b-1, hsa-mir-125b-2, hsa-mir-128-1, hsa-mir-128-2,
hsa-mir-1285-1, hsa-mir-1285-2, hsa-mir-129-1, hsa-mir-129-2, hsa-mir-1302-1, hsa-mir-1302-2, hsa-mir-1302-3, hsa-mir-1302-4, hsa-mir-1302-5, hsa-mir-1302-6, hsa-mir-1302-7, hsa-mir-1302-8, hsa-mir-133a-1, hsa-mir-133a-2, hsa-mir-135a-1, hsa-mir-135a-2, hsa-mir-138-1, hsa-mir-138-2, hsa-mir-151a, hsa-mir-153-1, hsa-mir-153-2, hsa-mir-16-1, hsa-mir-16-2, hsa-mir-181a-1, hsa-mir-181a-2,
hsa-mir-181b-1, hsa-mir-181b-2, hsa-mir-194-1, hsa-mir-194-2, hsa-mir-196a-1, hsa-mir-196a-2, hsa-mir-1972-1, hsa-mir-199a-1, hsa-mir-199a-2, hsa-mir-19b-1, hsa-mir-19b-2, hsa-mir-203a, hsa-mir-218-1, hsa-mir-218-2, hsa-mir-24-1, hsa-mir-24-2, hsa-mir-26a-1, hsa-mir-26a-2, hsa-mir-29b-1, hsa-mir-29b-2, hsa-mir-30c-1, hsa-mir-30c-2, hsa-mir-3130-1, hsa-mir-3130-2, hsa-mir-3179-1,
hsa-mir-3179-2, hsa-mir-3179-3, hsa-mir-320b-1, hsa-mir-320b-2, hsa-mir-320c-1, hsa-mir-320c-2, hsa-mir-320d-1, hsa-mir-320d-2, hsa-mir-329-1, hsa-mir-329-2, hsa-mir-371a, hsa-mir-376a-1, hsa-mir-376a-2, hsa-mir-378d-1, hsa-mir-378d-2, hsa-mir-450a-1, hsa-mir-450a-2, hsa-mir-451a, hsa-mir-486-1, hsa-mir-509-1, hsa-mir-509-2, hsa-mir-509-3, hsa-mir-512-1, hsa-mir-512-2, hsa-mir-513a-1,
hsa-mir-513a-2, hsa-mir-514a-1, hsa-mir-514a-2, hsa-mir-514a-3, hsa-mir-515-1, hsa-mir-515-2, hsa-mir-516a-1, hsa-mir-516a-2, hsa-mir-516b-1, hsa-mir-516b-2, hsa-mir-518a-1, hsa-mir-518a-2, hsa-mir-519a-1, hsa-mir-519a-2, hsa-mir-521-1, hsa-mir-521-2, hsa-mir-526a-1, hsa-mir-526a-2, hsa-mir-548a-1, hsa-mir-548a-2, hsa-mir-548a-3, hsa-mir-548d-1, hsa-mir-548d-2, hsa-mir-550a-1, hsa-mir-550a-2,
hsa-mir-550a-3, hsa-mir-550b-1, hsa-mir-550b-2, hsa-mir-663a, hsa-mir-664a, hsa-mir-7-1, hsa-mir-7-2, hsa-mir-7-3, hsa-mir-9-1, hsa-mir-9-2, hsa-mir-9-3, hsa-mir-92a-1, hsa-mir-92a-2, hsa-mir-941-1, hsa-mir-941-3, hsa-mir-941-4
